Organism: Homo sapiens
Source: ChEA3 tissue library, pancreas
Content: genes co-expressed with the factor in samples of this tissue

Co-expressed genes (300):
RP11-158C21.2, RP11-413E6.2, VIM2P, RP4-775D17.1, TRBV6-3, PDCL3P1, RP11-169D4.3, RP11-170L3.2, ARHGAP42P3, RP11-638D14.1, RP11-32B5.5, RP11-432M8.1, OR6X1, OR52P1, RP1-151B14.9, OR4A3P, CTC-320C6.1, CIR1P1, RP1-144F13.4, RPS23P5, PRSS54, TRBV7-9, FSCB, DUX4L13, OR9Q2,
RPS15AP3, STK25P1, SH2D4B, CTC-303L1.1, TRAV39, SALL4P7, TRBV7-8, ZC2HC1B, OR6J1, TRBV7-7, DNM1P31, TRAV27, TULP3P1, OR7E24, TRAV22, RP11-113K21.3, GHC-1077H7.2, LHCGR, IGHV3-43, SSX2, RP11-74E24.2, AC073850.6, TRBV9, IGLV10-54, SALL4P1,
TRAV26-2, TRDV1, CHIA, RAB5CP2, USP17L20, RPS26P35, SPRR4, RP11-216M21.4, RP11-578O24.2, OR9A4, EIF4A2P1, USP17L18, RP11-447H19.3, TRAV20, RP11-667F9.1, OR52N4, TRIM53AP, VSTM2B, TRBV6-2, AC018712.2, RP5-874C20.8, KRT25, RP5-966M1.7, TRAV17, USP8P1,
AC073135.8, CICP6, AC004383.3, CD8B, RP11-468E2.6, RCC2P6, PPP1R2P1, KNOP1P1, CCR5, PGLYRP2, TRGV2, ZNF683, TRAV9-2, TRBV6-6, DCANP1, HNRNPA1P70, RPS17P13, ICOS, VN1R33P, CD8A, TDRD15, MRRFP1, PNMA5, RP11-49C9.2, AC008074.5,
RP11-564C24.1, RPS7P14, RP11-476C8.2, BEND7P1, AC105402.3, BPIFA4P, TRGV5P, AL590762.11, ABHD17AP5, CTC-428G20.1, KCMF1, THEMIS, RPL23AP1, C22orf15, RP11-673E1.3, RPS20P10, KLRG1, SF3B2, NR5A1, ZSCAN5C, CCDC185, CTDP1, HNRNPA1P46, DCAF12L1, RP11-210N13.1,
LHX6, TRBV11-1, ABC7-481722F1.1, TAS2R43, HUS1B, RP11-571M6.15, TRDJ3, RP11-686D22.10, RP11-296O14.1, WDR45B, CT45A11P, AC104308.2, TMCC2, RP4-576H24.4, CYCSP1, KRT8P46, RAPGEF1, CHMP4B, AC005943.2, CTD-2545M3.6, TRAK2, FITM1, RP11-241F15.1, BZW1P2, NLRP6,
MIEF1, RP11-402P6.9, ETS1, CH507-396I9.7, TGFBRAP1, GATAD2A, FAM168B, SLC22A10, AC090958.5, GIT1, TSKS, TRBV10-2, PHC2, GRB2, RP11-603B24.2, TOMM20P2, AP000350.10, LHX3, PDE6G, RP3-425P12.4, FUBP3, LSM14A, CTC-554D6.1, TRAPPC10, HNRNPM,
PTP4A2, GZMH, TRAV14DV4, AF131216.1, TBATA, LAIR2, FCRL6, FUT5, THAP12, SLC10A6, GCSHP3, BTBD6P1, RAB11FIP5, GPRIN1, ANXA2R, TADA2B, PSD2, WDR37, RBM27, ELK3, CTD-2006C1.10, SF3A1, SZRD1, EIF4H, OR5AK3P,
FAM199X, URI1, GARIN5B, IL5, ASTL, HNRNPD, ACTG1P4, TRGV9, FTH1P22, RP11-561C5.4, GTF2F1, BCL2L2-PABPN1, RAB5C, RP11-160C18.2, RANP4, YES1, RP11-729L2.2, OR51C4P, RP11-420O16.2, UBR7, RNF4, LGALS14, JUND, GPR15, ABCD2,
DEK, BAHD1, KCNE5, KLF16, BORCS8-MEF2B, LSM14B, TRIM6-TRIM34, NME8, UBA2, DDX21, YKT6, ANKRD40, SH2B3, OR7E36P, IL18R1, KCTD4, KRT73, RP11-62J1.3, MAPKAPK2, KLRC4-KLRK1, LRRC3C, HAUS6P3, CDK17, SLC22A16, RASSF3,
YY1, WBP1LP2, ALKBH5, ZCCHC3, ZFAND3, MKNK2, BRPF1, MOB1A, GPR174, SFPQ, AC007256.5, TRAV29DV5, RP11-20I23.1, ANTXRLP1, ZFP91, SYTL3, UBASH3A, MEF2D, CFAP97, ISCA1P4, SETD1A, PRKACA, ZNF853, RP11-797H7.1, RFLNB,
ZNF777, RP11-686D22.3, TUBGCP3, ABHD8, TAF5L, PITX3, AL365181.1, GNA12, CIMAP2, CCNY, TNF, CTD-3138B18.4, OSGIN2, QRICH1, SIT1, TRGV4, ATXN1L, YBX1, LILRA4, LTA, RPL3P1, VHL, ADO, CTD-2349B8.1, IGKV1-17

Transcription factor: POU4F3 (POU class 4 homeobox 3)
